Digitoxigenin CTD 00005821
Homo sapiens, Enrichr library DSigDB

Set type: genes related to a drug: targets, kinase assay hits, perturbation signatures and literature links
Resource: http://tanlab.ucdenver.edu/DSigDB/DSigDBv1.0/

Genes (30):
EPAS1, NR2F2, MC4R, NCOA3, GALR3, NR5A1, CCL2, OPRD1, TSHR, STK33, CXCL8, PAX8, TDP1, OPRM1, VEGFA, HTR5A, CCL4, NCOA1, MDM2, GLP1R, CFTR, ABCB1, MITF, IL6R, CCL5,
HIF1A, MDM4, NR5A2, NFE2L2, IDH1
